Relations of Homo sapiens IFT43 in curated interaction databases, through Pathway Commons

IFT43 interacts with BBS1 (IntAct/BioGRID) [PMID 28514442, 33961781]; CCDC40 (IntAct/BioGRID) [PMID 27173435]; IFT122 (IntAct/BioGRID) [PMID 26186194, 27173435, 27932497, 28514442, 29220510, 33961781]; IFT140 (IntAct/BioGRID) [PMID 27173435, 28514442, 33961781]; IFTAP (IntAct/BioGRID) [PMID 26186194, 28514442, 33961781]; KAT5 (IntAct) [PMID 32814053]; LMO2 (IntAct/BioGRID) [PMID 25416956, 32296183]; LMO3 (IntAct) [PMID 32814053]; LYG2 (BioGRID) [PMID 33961781]; MIB1 (BioGRID) [PMID 33961781]; MYO9B (IntAct/BioGRID) [PMID 28514442]; PLK1 (IntAct/BioGRID) [PMID 27173435]; PRKCA (IntAct) [PMID 32814053]; RALBP1 (BioGRID) [PMID 33961781]; RGS20 (BioGRID) [PMID 33961781]; SENP8 (IntAct/BioGRID) [PMID 28514442, 33961781]; SETDB1 (IntAct) [PMID 32814053]; TCEAL1 (IntAct/BioGRID) [PMID 28514442, 33961781]; TLE1 (BioGRID) [PMID 33961781]; TTC21B (IntAct/BioGRID) [PMID 27173435, 27932497, 28514442, 33961781]; TULP3 (IntAct/BioGRID) [PMID 27173435, 27932497, 28514442, 33187986, 33961781]; TYK2 (IntAct/BioGRID) [PMID 28514442, 33961781]; USP11 (IntAct/BioGRID) [PMID 28514442, 33961781]; USP7 (IntAct/BioGRID) [PMID 28514442]; WDR19 (IntAct/BioGRID) [PMID 27173435, 28514442, 33961781].
IFT43 interacts with WDR35 (IntAct/BioGRID) [PMID 27173435, 27932497, 28514442, 33961781]; YWHAG (IntAct) [PMID 32814053]; ZMYND10 (IntAct/BioGRID) [PMID 25416956, 32296183].
IFT43 is in a complex with IFT122 (IntAct) [PMID 14681455, 22118932, 23945166, 26498262, 27806291, 29272450]; IFT140 (IntAct) [PMID 14681455, 22118932, 23945166, 26498262, 27806291, 29272450]; TTC21B (IntAct) [PMID 14681455, 22118932, 23945166, 26498262, 27806291, 29272450]; WDR19 (IntAct) [PMID 14681455, 22118932, 23945166, 26498262, 27806291, 29272450]; WDR35 (IntAct) [PMID 14681455, 22118932, 23945166, 26498262, 27806291, 29272450].